Disease: Testicular Hydrocele
Species: Homo sapiens
Database: DisGeNET, all sources
UMLS: C1720771
Class: Congenital Abnormality

Score 0.1 to 0.3 (16):
FLT4 AKT1 MECOM EZH2 PIK3CA PTEN RPL5 VEGFC PEX11B ADAMTS3 PIEZO1 PIGN SOX18 KLHL7 GJC2 DIPK1A

Score below 0.1, mostly text-mined (5):
CHIT1 EDN1 VEGFA TP63 CYP4V2
